vacuole fusion, non-autophagic
Candida tropicalis MYA-3404, Gene Ontology annotations

The fusion of two vacuole membranes to form a single vacuole.

Identifier: GO:0042144
Synonyms: homotypic vacuole fusion; homotypic vacuole fusion (non-autophagic); homotypic vacuole fusion, non-autophagic; vacuole fusion (non-autophagic)
Parent terms: is a vacuole fusion
Aspect: biological process
Evidence codes: IEA electronic annotation

Genes annotated directly (1):
- VRP1 (Vrp1p): acts upstream of or within, IEA
